Curated Gene Ontology annotations of one organism
Evidence codes: EXP inferred from experiment

5'-3' DNA helicase activity (molecular function, GO:0043139)
- pif1 (ATP-dependent DNA helicase Pif1): enables, EXP PMID:23657261

ATP hydrolysis activity (molecular function, GO:0016887)
- pif1: enables, EXP PMID:23657261

Organism: Psychrobacter sp. PRwf-1
